Tp63
Mus musculus, UniBind robust binding sites

Method: ChIP-seq peaks with a well-placed motif match, within 1000 bases of a transcription start site; from most of the collection's experiments

Genes with a site, most supported first (321):
Mdm2, Cbr2, Gtse1, Rgs20, Atp6v1h, Gm36947, Ercc5, Gm37535, Gm28845, ENSMUSG00000089326, Ugt1a7c, Ugt1a6b, Ugt1a6a, Gm19085, Serpinb5, Phlda3, Cacna1s, Ascl5, ENSMUSG00000102277, Brinp3, Gm29282, Mr1, Dnm3, Gpr161, 4933439K11Rik,
Mir205, Pcmt1, L3mbtl3, ENSMUSG00000112797, Mfsd4b3-ps, ENSMUSG00000111131, Rtn4ip1, Lims1, Gm26479, Cnn2, Cbarp, Eef2, Utp20, Ccdc38, Rab21, ENSMUSG00000112301, ENSMUSG00000112446, Snora9, Snhg15, Sun3, ENSMUSG00000085091, Nudcd2, Hmmr, Ccng1, Trim7,
ENSMUSG00000086039, Prpsap2, ENSMUSG00000083212, Tmem95, Alox12, Mir3971, Gm16075, Flot2, Traf4, AU040972, Gm9796, Rapgefl1, Krtap3-2, Krtap2-20, Kif18b, Prkar1a, Tmc6, Tmc8, 5033421B08Rik, Wdr35, ENSMUSG00000064972, Gm10432, Serpina4-ps1, Syne3, Tmem179,
Edaradd, AW209491, ENSMUSG00000082396, H2bc22, H2ac22, ENSMUSG00000106281, Gm48706, Gm48107, Rnf144b, Tbca, Gm47851, Gm45521, Ltb4r2, Wdfy2, Mir8098, Lmo7, Osmr, Gm34093, Gm49282, ENSMUSG00000089396, Plec, Card10, Atxn10, Endou, Zfp385a,
Gm15835, Usp7, Gm1600, Snx29, Gm49595, Gm26569, Cd80, Gm15638, Gm49226, Tiam1, Rcan1, ENSMUSG00000116964, Gm37259, 1600002D24Rik, Def6, Gm49874, ENSMUSG00000087693, Cdkn1a, Gm38099, Hsf2bp, Rrp1b, Zfp871, Clip4, Gm50029, Crim1,
ENSMUSG00000117648, C430042M11Rik, Gm35232, Rbbp8, Proc, Sema6a, Synpo, Ndst1, Sh3tc2, Mbd2, ENSMUSG00000088689, Ctif, Slc14a1, ENSMUSG00000117928, Rin1, ENSMUSG00000098803, Ap5b1, Stx5a, Tex54, Ms4a10, Gm24252, Brd10, Gm50373, ENSMUSG00000114235, Sorbs1,
Calhm2, ENSMUSG00000097636, Gm13219, Plxdc2, Il1f10, Pierce1, Sh2d3c, Gm44062, Rbm43, Marchf7, Hat1, Gm13647, Gm13739, Dgkz, Gm10800, Pak6, Ehd4, Astl, Bcl2l11, ENSMUSG00000092719, ENSMUSG00000081888, Fermt1, Gm14120, Napb, Cst3,
Gm24411, Snhg17, Pltp, Hspa4l, ENSMUSG00000105258, Gm43804, Golim4, Gask1b, ENSMUSG00000102191, Fbxw7, S100a3, Sprr2j-ps, Smcp, ENSMUSG00000077892, Asph, Hrct1, Snx30, Orm1, Gm11212, Orm3, ENSMUSG00000076294, Ccdc17, Gm29942, Ldlrap1, ENSMUSG00000085395,
Dhrs3, Vwa1, Ankrd65, Ttll10, Gm13648, Slc4a2, Plb1, Rgs12, Cpeb2, Dhx15, 9230114K14Rik, Gm42569, Tec, 1700071G01Rik, Srp72, ENSMUSG00000072762, Gm17122, Hspb8, Gm43637, ENSMUSG00000093041, Rabgef1, Ndufa12-ps, Mir25, Mir106b, Mir93,
Nudt1, Gm43598, ENSMUSG00000107387, Gm43029, ENSMUSG00000065662, ENSMUSG00000106836, Trbv31, ENSMUSG00000107543, ENSMUSG00000108236, Gm43967, Hpgds, Gm6786, Gm7498, Gm7542, Vmn1r43, Vmn1r42, ENSMUSG00000107397, Srgap3, Gm44081, Gm23527, Parp11, Klra2, Sspn, Gm44877, Bbc3,
Gm44613, Mark4, Gm44658, Pinlyp, Xrcc1, Sbsn, Dmkn, Fxyd3, Ntf5, Cers3, Gm45102, ENSMUSG00000108427, Or14a257, Tpp1, Sh2b1, Or12j5, Ifitm3, Pkp3, Pidd1, Cd151, Gm10575, Syt8, Rps23rg1, Gm7461, Gm6410,
Gm45044, Ckap2, 2310008N11Rik, ENSMUSG00000110116, ENSMUSG00000110321, ENSMUSG00000092685, Stox2, Gdf15, Gm18001, Gm37352, Gng14, Bbs2, Mmp15, Gm16156, Bcar1, ENSMUSG00000110498, ENSMUSG00000075864, Gm10717, Acad8, Thyn1, ENSMUSG00000111415, Scn4b, Ankk1, Btg4, Fam219b,
ENSMUSG00000097445, Nptn, Aph1b, Rps27l, Gm19353, Hmgcll1, Gm26903, Sack1b, Gm28979, Slco2a1, Inka1, Mst1, Mir7088, D730003K21Rik, Gm47121, Btg1c, Prkx, Mir421, Mir374b, Mir374c, Pak3
